Organism: Sus scrofa
Source: Gene Ontology annotations
Aspect: biological process
Evidence codes: IEA electronic annotation

Genes annotated directly (3):
- ARNT (aryl hydrocarbon receptor nuclear translocator): involved in, IEA
- EGR1 (early growth response 1): involved in, IEA
- HIF1A (hypoxia inducible factor 1 subunit alpha): involved in, IEA

Further genes annotated to more specific terms (2):
- BMP6 (bone morphogenetic protein 6)
- MC2R (melanocortin 2 receptor)

GO term: positive regulation of hormone biosynthetic process
Any process that activates or increases the frequency, rate or extent of the chemical reactions and pathways resulting in the formation of hormones.
Identifier: GO:0046886
Synonyms: positive regulation of hormone anabolism; positive regulation of hormone biosynthesis; positive regulation of hormone formation; positive regulation of hormone synthesis; up regulation of hormone biosynthetic process; up-regulation of hormone biosynthetic process
Parent terms: is a positive regulation of biosynthetic process; is a positive regulation of hormone metabolic process; is a regulation of hormone biosynthetic process
Regulates: positively regulates hormone biosynthetic process
Child terms with annotated genes: positive regulation of steroid hormone biosynthetic process (2)
